Organism: Mus musculus
Source: singleCellBase
Tissue: Pituitary glands

Markers, PMID 30335147 (1):
Sox2

Markers, PMID 31913463 (2):
- Prop1 (paired like homeodomain factor 1)
- Sox2 (SRY (sex determining region Y)-box 2)

Markers, PMID 31913463 (2):
- Prop1 (paired like homeodomain factor 1)
- Sox2 (SRY (sex determining region Y)-box 2)

Cell type: Stem cells, Pituitary glands
Subtypes: Pituitary stem cells
Papers: Single-Cell RNA Sequencing Reveals Novel Markers of Male Pituitary Stem Cells and Hormone-Producing Cell Types | PROP1-Dependent Retinoic Acid Signaling Regulates Developmental Pituitary Morphogenesis and Hormone Expression
